# GFOD2

Organism: Homo sapiens
Source: miEAA, miRTarBase mature

microRNAs (2):
hsa-miR-26b-5p, hsa-miR-421
